Transcription factor: GTF2IRD1 (GTF2I repeat domain containing 1)
Species: Homo sapiens
Database: ChEA3 tissue library, colon
Content: genes co-expressed with the factor in samples of this tissue

Co-expressed genes (300):
KIAA1549, CPSF2, NUP205, ZNRF3, PAXIP1, ZNF74, GPT2, GTF2I, DNA2, RPL7A, BMP7, RPL7L1, TOP2A, TRIM24, FAM169A, KIF11, FOXK1, VMA21, PKP4, CHEK1, FOXQ1, UBE3C, SPTBN2, BAZ1B, FZD3,
LMBR1, TPD52L1, PHKA1, CKAP5, HACD3, GMPS, MATCAP2, GATC, PTCD3, RPS7, TCAF1, MCM8, SND1, SOCS7, AXIN2, KCNJ11, XPO1, NUP133, TNPO3, GPI, DBF4, IPO7, LSM11, ECT2, RPL12,
BMAL2, CUL4A, NTN3, ZNF286A, RPL37A, TXNRD3, RYK, UBA2, TYW1, PPA1, CSE1L, EEF2, EEF1G, AURKA, ANAPC1, GID8, RACGAP1, EIF4B, NCAPG2, CCT6A, DLGAP5, MTPAP, PFN2, RPS18, CEP78,
PFKM, KIF14, STOX1, PLXNA1, BOD1, CENPI, GTF3C3, RLIM, RP11-423H2.1, PUS7, XPO5, FUT1, DDX27, SLC1A5, SGO2, BRD7, RBL1, NEK2, CLPX, YAP1, RASL10B, AHCY, LRRC8E, KIF4A, DCLRE1A,
WDHD1, CCSAP, PTPRU, ANLN, SMC4, SKP2, CBX8, NOTUM, DLG5, YEATS2, EPHX4, PALS2, KNL1, EIF1AX, SET, USP1, SF3B3, GRHL1, CENPF, VKORC1L1, OSBPL3, PAFAH1B2, CKAP2, DDB1, IRX2,
SAPCD2, SLC3A2, PSPH, MSX2, TYRO3, HLCS, STT3B, TOPBP1, LRP8, H4C16, LRPPRC, CDK1, NUP107, PLEKHA8, ZNF146, TCF20, MSH2, TFAM, MATR3, E2F1, RSL1D1, CAMSAP1, RPUSD4, GINS1, FOXRED2,
TMPO, RBM27, NEU3, KLHL23, RPL4, YY1, FANCM, PGAM5, DNAJC2, ANKIB1, HSPA4L, ABCE1, DCTN4, XPOT, PPM1H, TRIT1, CDCA7L, RPS19, AC004381.6, LRRC58, DIS3, IL17RD, PTK7, RTN4R, ASPM,
RP11-723O4.6, CUL1, TCFL5, DDX21, TEX10, NKD2, KIF15, TRIP6, TRIM59, NCAPD3, BUB1, DNAJA3, RNF43, DDX52, DEPDC1B, AGBL5, RPLP0, GLS2, NUP160, TTL, H2BC17, PPP4R2, PSMC6, GTF2IP5, H2BC5,
SNTB1, TBC1D16, CBFB, DNM1L, TNPO1, DFFA, SINHCAF, RFC1, PHF6, CDC25C, H2BC12, RPS4X, CCNB1IP1, CNP, AJUBA, POGK, H3C15, H3C14, H3C2, USP22, LRP11, NMD3, UTP14A, RPS3, IPO5,
BAMBI, SPC24, TXLNG, INHA, COA7, WDR36, ESCO2, NUP155, PRC1, SMYD3, TTF2, SUPV3L1, H1-2, LSM14B, BLTP2, RIMBP3C, H2AC17, EXOC5, RPS17, RPL6, ZNF887P, VWA2, HEXIM2, PMPCB, ACTR3B,
ZSCAN29, EDAR, ZBTB35, OXR1, RPS2, THAP12, XRN2, UTP20, POLR1A, ZNF367, NUCKS1, KIF24, SPAST, ZC3H11B, ZNF616, KIAA1958, FAHD2B, FAM53A, H2AC12, H2AC25, MIOS, IMPDH2, BIRC5, H2AC7, ATAD5,
CEP72, VARS2, CELSR3, ZNF121, PERP, NUSAP1, LYRM1, PAQR4, PCGF6, DGCR5, EIF3D, GMCL1P2, H2AC18, EEF1B2, HMGB3, RPS6, BEND3, CENPE, KIF2C, H2BC12L, CCDC187, DHX9, TRIM65, CEP97, IARS1
